Organism: Rattus norvegicus
Source: miEAA, miRTarBase mature

microRNAs (1):
- rno-miR-18a-5p

microRNA set: Prmt5
